Organism: Homo sapiens
Source: Harmonizome dataset KEGG Pathways
Set type: pathway
Association: protein-pathway associations from curated pathways
Measurement: association by literature curation

Genes (9):
ADAR, APOBEC4, APOBEC1, APOBEC3B, APOBEC3A, APOBEC3C, APOBEC3G, APOBEC3F, APOBEC2

Set: atrazine degradation
The chemical reactions and pathways resulting in the breakdown of atrazine, a triazine ring-containing herbicide. (Gene Ontology, GO_0019381)
